# autosomal recessive nonsyndromic deafness 30

Organism: Rattus norvegicus
Source: Rat Genome Database disease ontology annotations
Evidence codes: ISO sequence orthology; ISS sequence or structural similarity

An autosomal recessive nonsyndromic deafness that is characterized by prelingual onset with severe to profound, stable hearing loss and has material basis in mutations in the MYO3A gene on chromosome 10p12.1.

Genes annotated directly (1):
- Myo3a (myosin IIIA): ISO from CTD; ISO from OMIM; ISO from ClinVar PMID:12032315; 1 more

Identifier: DOID:0110489
Synonyms: autosomal recessive deafness 30; AUTOSOMAL RECESSIVE NONSYNDROMIC HEARING LOSS 30; DFNB30; MYO3A-RELATED CONDITION
Parent terms: is a autosomal recessive nonsyndromic deafness
